# POU4F3 (POU class 4 homeobox 3)

Organism: Homo sapiens
Source: ChEA3 tissue library, upper GI
Content: genes co-expressed with the factor in samples of this tissue

Co-expressed genes (300):
CD24P2, IFNA1, MAGEA12, KRT18P53, POLR2LP1, AC009237.17, AC009238.7, OR10H1, IGHVIII-76-1, MRPS21P2, CH17-8C20.4, SIGLEC26P, CTD-2012J19.2, KRTAP2-4, RP11-109L13.5, SEMG1, CTBP2P1, IGKV1OR9-2, PIEZO1P1, FKBP1AP3, MIMS3P, CTD-2022H16.3, CRIP1P3, KRT18P42, RP11-734C14.2,
HLA-U, RP4-663N10.3, AC087499.5, IGHV1OR16-4, SUMO2P12, ISCA1P4, RP11-124G5.2, PSAT1P4, AC104698.2, ASB17, CTD-2230M5.3, ATP5MGP4, TBC1D3H, SUMO2P20, RP11-725G5.3, AC007908.1, RP11-262M14.2, RP11-68E19.1, RP11-77P16.3, CD24P4, RP11-684B20.1, RP11-598O8.1, RFPL4A, WFDC10B, RP11-15E1.4,
HOXA10-HOXA9, CYCSP19, BUD31P2, AC087163.3, AC004066.2, AC092580.1, CTBP2P4, RPLP0P1, OR1F1, ATP6V1G1P2, IGKV1OR-2, AL445183.1, RP11-1033H12.3, BICD1P1, RPL7L1P8, KRT18P44, AC083822.2, CYCSP51, SPTLC1P4, RP11-434C1.4, IGKV2OR22-3, HCG4P5, FABP9, GLRXP3, CCNQP2,
EIF3IP1, SERPINE1, PARP4P1, RFPL4AL1, KRT18P3, ACTBL2, GPRC5A, ABCD1P4, NPPB, SEPHS2P1, BECN2, TUBB8P4, TRAF6P1, CH17-262O2.1, NCEH1, IGKV2OR22-4, FTH1P19, RP11-314A15.2, MIX23P1, NDUFAF4P2, NUS1P4, AP000647.3, GPR152, GS1-115M3.4, HLA-C,
PRELID3BP10, RP11-672L10.5, RP11-536C10.10, KB-1572G7.5, CTB-88F18.3, RP11-178D12.2, CYCSP43, RP11-10L12.1, IQCF6, RP3-412A9.15, TGM6, RP11-316J7.4, MPC1L, MTND1P14, AC009491.2, AC008265.2, LAMC2, CYCSP46, RP11-432M8.19, AP1S2P1, RP1-203P18.1, HNRNPA1P18, AK4P6, RP11-193H5.9, OSTCP6,
RP11-340M11.1, OR2I1, EI24P2, UNC93B7, FSTL3, KRT18P14, HLA-A, RP11-575M4.1, GYG1P2, RP11-815N9.2, ADH5P3, RP11-322A17.1, RP11-203M5.6, OR2W3, RP11-467L19.11, CASP3P1, C3orf36, CYCSP11, CTSLP1, CTD-2503O16.3, RP11-126F18.2, SURF6P1, B2M, MAGEA3, COX11P1,
RP5-925F19.1, RP11-465K4.4, RP11-67H24.1, TAS2R62P, TRAJ43, HMGN2P32, RPL39P, CYCSP1, OR11H6, RP11-402P6.3, RP11-402P6.4, CT47A12, KRT8P19, CTAG1A, AK4P2, RP5-1132H15.2, TMCC1P1, CLRN2, H2AZP5, RP11-6F2.3, RP11-209D20.2, MTCO3P40, H1-7, SDR42E1P1, RP11-344G13.2,
OR13K1P, FAM90A27P, RP11-438O11.1, RAD1P1, MAPRE1P3, HIGD1AP9, OR10AH1P, RP4-777G9.1, ZNF92P1Y, AC015922.7, ATP6V1E1P1, RP11-386I14.2, CNN2P12, RAD23BP2, SLC25A36P1, RP11-38J22.2, CTD-2324A24.2, RP11-748L13.2, SIGLEC21P, HMGN1P37, RP1-207H1.2, MZT1P2, AC009237.16, RP11-789L4.1, RP11-463M16.5,
HIGD1AP14, RP11-420O16.2, AL591704.9, AZGP1P2, ELOCP30, FAM166AP2, HLA-B, AC012362.3, PIGPP3, MAGEA5P, IGHV1OR15-6, HSPE1P24, AC079753.5, RP5-1024G6.9, NDUFA5P5, AC010878.3, GK2, LCE1F, OR5AU1, RP11-118M12.2, RP11-552E4.4, OR8S21P, OR1L1, EEF1A1P37, OR2P1P,
RP11-406A20.5, CTC-505O3.1, RP11-447E20.1, CTD-2117L12.3, AC012493.1, SNAI1P1, FGFR3P6, RP11-179G8.1, RP11-91A18.1, PGGT1BP2, MTATP6P23, RP11-326K13.2, RP11-603B13.1, RP11-1006G14.3, RP11-440G2.2, TRAV2, CYCSP53, RP11-282M16.1, SLC25A18P1, SPINT5P, PDE4DIPP1, RP11-1281K21.9, PRYP1, RP11-379K17.2, RP11-466J24.1,
UBE2V1P6, BOLA3P2, TRDV1, RP13-228J13.9, RP5-862K6.4, RP11-38O23.7, AC007322.1, RP11-5P18.3, RBMY1D, RP4-612C19.2, RP4-639J15.2, RP11-52M17.1, LYPLA1P3, AC009310.1, RPL7L1P13, RP11-1H8.6, RP11-614F17.1, RP11-552J9.9, CTD-3187F8.6, XXBAC-BPGBPG34I8.1, GLTPP1, ITGB5, DPPA5P2, MTCO3P41, RP11-113D6.3,
RP11-559N14.6, IGLV3-22, RP11-638O6.1, AC016991.1, LELP1, ARF4P3, YAP1P2, RP1-212G6.4, AC006499.2, KRT18P67, RP11-395I6.1, TRAV8-1, VCY, VCY1B, OR9Q2, RP11-20E23.1, ABCF2P2, AC079987.2, RP11-758G22.1, HIGD1AP3, RANP7, SUMO2P7, AC006987.5, RPS26P45, OR1L8
